Organism: Drosophila melanogaster
Source: FlyBase phenotype annotations (phenotypic class, or the anatomical structure affected)

Genes whose perturbation gives this phenotype (1):
- Ubx (Ultrabithorax): Ubx<abx-2> (adult stage); Ubx<bxd-100> (adult stage); Ubx<bxd-125> (adult stage); 1 more

Phenotype: larval metathoracic segmental nerve
Larval segmental nerve of the metathoracic segment. Similar to the A1-A7 nerves, it has two roots, anterior and posterior, both formed from neurons of the same segment as the nerve (Campos-Ortega and Hartenstein, 1997). Proximally it shares a glial sheath with the intersegmental nerve (Campos-Ortega and Hartenstein, 1997). It receives sensory fibers from the ventral monoscolopidial chordotonal organ, Keilin organ and vc1 sensillum (Campos-Ortega and Hartenstein, 1997). It gives off a thick branch to the ventral lateral muscle, while its main branch continues to the lateral transverse musculature, the ventral Kolbchen and the vc2 sensillum (Campos-Ortega and Hartenstein, 1997).
Identifier: FBbt:00002163
Synonyms: metathoracic posterior fascicle
Parent terms: is a larval segmental nerve; is a metathoracic nerve; part of larval metathoracic segment
